Organism: Homo sapiens
Source: Enrichr library Rummagene transcription factors
Set type: gene sets mined from supplementary tables of open-access papers
Resource: https://rummagene.com/

Genes (124):
- KIR2DP1 (killer cell immunoglobulin like receptor, two Ig domains pseudogene 1)
- IFI27L1 (interferon alpha inducible protein 27 like 1)
- TRPM2 (transient receptor potential cation channel subfamily M member 2)
- CDK11A (cyclin dependent kinase 11A)
- LRRTM2 (leucine rich repeat transmembrane neuronal 2)
- COPS5 (COP9 signalosome subunit 5)
- STX3 (syntaxin 3)
- CDK4 (cyclin dependent kinase 4)
- VEGFC (vascular endothelial growth factor C)
- CD27 (CD27 molecule)
- KGD4 (alpha-ketoglutarate dehydrogenase subunit 4)
- CXXC4 (CXXC finger protein 4)
- RASA4B (RAS p21 protein activator 4B)
- IRX3 (iroquois homeobox 3)
- KIR2DL1 (killer cell immunoglobulin like receptor, two Ig domains and long cytoplasmic tail 1)
- HLA-DOB (major histocompatibility complex, class II, DO beta)
- TMEM176B (transmembrane protein 176B)
- HOPX (HOP homeobox)
- KIF15 (kinesin family member 15)
- KIR2DS2 (killer cell immunoglobulin like receptor, two Ig domains and short cytoplasmic tail 2)
- CBLN2 (cerebellin 2 precursor)
- TFDP2 (transcription factor Dp-2)
- PRSS2 (serine protease 2)
- MMP1 (matrix metallopeptidase 1)
- FMNL2 (formin like 2)
- KIR2DL5A (killer cell immunoglobulin like receptor, two Ig domains and long cytoplasmic tail 5A)
- CUTA (cutA divalent cation tolerance homolog)
- XCL1 (X-C motif chemokine ligand 1)
- KIR2DS1 (killer cell immunoglobulin like receptor, two Ig domains and short cytoplasmic tail 1)
- NHLRC3 (NHL repeat containing 3)
- MAOB (monoamine oxidase B)
- TCEA3 (transcription elongation factor A3)
- H3C14 (H3 clustered histone 14)
- PRSS1 (serine protease 1)
- SS18 (SS18 subunit of BAF chromatin remodeling complex)
- B3GALNT1 (beta-1,3-N-acetylgalactosaminyltransferase 1 (Globoside blood group))
- PRG4 (proteoglycan 4)
- TAL1 (TAL bHLH transcription factor 1, erythroid differentiation factor)
- RHOF (ras homolog family member F, filopodia associated)
- H3C13 (H3 clustered histone 13)
- LRRC27 (leucine rich repeat containing 27)
- KIR3DL1 (killer cell immunoglobulin like receptor, three Ig domains and long cytoplasmic tail 1)
- NSUN7 (NOP2/Sun RNA methyltransferase family member 7)
- MRC2 (mannose receptor C-type 2)
- MPO (myeloperoxidase)
- MFAP3L (microfibril associated protein 3 like)
- FAM111A (FAM111 trypsin like peptidase A)
- RPS6KA2 (ribosomal protein S6 kinase A2)
- ULK1 (unc-51 like autophagy activating kinase 1)
- KIR3DL3 (killer cell immunoglobulin like receptor, three Ig domains and long cytoplasmic tail 3)
- SORD (sorbitol dehydrogenase)
- CFP (complement factor properdin)
- ALS2CL (ALS2 C-terminal like)
- RNASE3 (ribonuclease A family member 3)
- CDK14 (cyclin dependent kinase 14)
- IFI27 (interferon alpha inducible protein 27)
- TBX5 (T-box transcription factor 5)
- CDKN2B (cyclin dependent kinase inhibitor 2B)
- DDX52 (DExD-box helicase 52)
- CCR2 (C-C motif chemokine receptor 2)
- SHC3 (SHC adaptor protein 3)
- PCED1A (PC-esterase domain containing 1A)
- FCRLA (Fc receptor like A)
- MYO6 (myosin VI)
- CDK11B (cyclin dependent kinase 11B)
- TRAF5 (TNF receptor associated factor 5)
- KIR3DP1 (killer cell immunoglobulin like receptor, three Ig domains pseudogene 1)
- LAMP1 (lysosome associated membrane protein 1)
- MFHAS1 (multifunctional ROCO family signaling regulator 1)
- PRSS3 (serine protease 3)
- MYT1 (myelin transcription factor 1)
- KIR3DS1 (killer cell immunoglobulin like receptor, three Ig domains and short cytoplasmic tail 1)
- PSAT1 (phosphoserine aminotransferase 1)
- DTX4 (deltex E3 ubiquitin ligase 4)
- FOXK2 (forkhead box K2)
- ERC1 (ELKS/RAB6-interacting/CAST family member 1)
- RDX (radixin)
- ERG (ETS transcription factor ERG)
- GFRA2 (GDNF family receptor alpha 2)
- HES1 (hes family bHLH transcription factor 1)
- LGALS2 (galectin 2)
- IFI27L2 (interferon alpha inducible protein 27 like 2)
- SOCS2 (suppressor of cytokine signaling 2)
- CDH2 (cadherin 2)
- CPT1C (carnitine palmitoyltransferase 1C)
- PILRB (paired immunoglobin like type 2 receptor beta)
- NEFH (neurofilament heavy chain)
- H3C15 (H3 clustered histone 15)
- DST (dystonin)
- PRSS3P2 (PRSS3 pseudogene 2)
- RNASE2 (ribonuclease A family member 2)
- KIR2DL3 (killer cell immunoglobulin like receptor, two Ig domains and long cytoplasmic tail 3)
- ICAM4 (intercellular adhesion molecule 4 (Landsteiner-Wiener blood group))
- HAPLN3 (hyaluronan and proteoglycan link protein 3)
- NT5E (5'-nucleotidase ecto)
- EMC9 (ER membrane protein complex subunit 9)
- KIR3DL2 (killer cell immunoglobulin like receptor, three Ig domains and long cytoplasmic tail 2)
- ERO1B (endoplasmic reticulum oxidoreductase 1 beta)
- KIR2DL2 (killer cell immunoglobulin like receptor, two Ig domains and long cytoplasmic tail 2)
- KIR2DL4 (killer cell immunoglobulin like receptor, two Ig domains and long cytoplasmic tail 4)
- XCL2 (X-C motif chemokine ligand 2)
- ARHGAP6 (Rho GTPase activating protein 6)
- ESR1 (estrogen receptor 1)
- KIR2DL5B (killer cell immunoglobulin like receptor, two Ig domains and long cytoplasmic tail 5B)
- LST1 (leukocyte specific transcript 1)
- TNFRSF21 (TNF receptor superfamily member 21)
- AKTIP (AKT interacting protein)
- KIR2DS3 (killer cell immunoglobulin like receptor, two Ig domains and short cytoplasmic tail 3)
- FBXL13 (F-box and leucine rich repeat protein 13)
- NISCH (nischarin)
- CACNB2 (calcium voltage-gated channel auxiliary subunit beta 2)
- KIR2DS4 (killer cell immunoglobulin like receptor, two Ig domains and short cytoplasmic tail 4 (gene/pseudogene))
- COL16A1 (collagen type XVI alpha 1 chain)
- CDHR1 (cadherin related family member 1)
- H1-4 (H1.4 linker histone, cluster member)
- POU4F1 (POU class 4 homeobox 1)
- RASA4 (RAS p21 protein activator 4)
- CDKN2A (cyclin dependent kinase inhibitor 2A)
- ABCC4 (ATP binding cassette subfamily C member 4 (PEL blood group))
- SLAMF7 (SLAM family member 7)
- NEK2 (NIMA related kinase 2)
- E2F5 (E2F transcription factor 5)
- KIR2DS5 (killer cell immunoglobulin like receptor, two Ig domains and short cytoplasmic tail 5)
- CD302 (CD302 molecule)

Set: PMC6962646-mmc2.xlsx-StemCell Genesets 2018-NME2 NME2
Study: PMC6962646
